Organism: Homo sapiens
Source: Enrichr library DisGeNET
Set type: genes associated with a disease
Resource: https://www.disgenet.org

Genes (56):
CXCL12 HSPA1L ACAN HLA-A IL10 CXCL8 CCL2 IGAN1 HSPA1A S100A8 GLI2 SETD2 IL1B MARCO NLRP2 IL17A CD163 ENPP1 HSPA2 HLA-DRB1 ALDOA HLA-C IL27RA IFNG COL2A1
IL37 CTLA4 IL5 NOD2 ERAP1 IL2 ACE VCAN IL1A PSMB9 MRAP HLA-B SETD1A B2M LTA ENO1 IL22 IL23A SLPI PCBD2 SMAD1 ABCC8 PTGS2 BMP6 MEFV
SLURP1 TLR4 TNF HSPA1B HSPA4 ABCC11

Set: Spondylarthropathies
